retinitis pigmentosa 66
Homo sapiens, Alliance of Genome Resources disease annotations

A retinitis pigmentosa that has material basis in mutation in the RBP3 gene on chromosome 10q11.

Identifier: DOID:0110393
Synonyms: RBP3-RELATED DISORDERS; RP66
Parent terms: is a retinitis pigmentosa
Evidence codes: IAGP association of genotype and phenotype

Associated genes (1):
- RBP3 (retinol binding protein 3): implicated, IAGP
